Organism: Homo sapiens
Source: Enrichr library Rummagene signatures
Set type: gene sets mined from supplementary tables of open-access papers
Resource: https://rummagene.com/

Labelled down (57):
- RAP1GAP2 (RAP1 GTPase activating protein 2)
- RAB40AL (RAB40A like)
- PRIMA1 (proline rich membrane anchor 1)
- ADAP1 (ArfGAP with dual PH domains 1)
- STAT6 (signal transducer and activator of transcription 6)
- AQP1 (aquaporin 1 (Colton blood group))
- MBP (myelin basic protein)
- HCK (HCK proto-oncogene, Src family tyrosine kinase)
- RAB40A (RAB40A, member RAS oncogene family)
- MX1 (MX dynamin like GTPase 1)
- ANKRD33B (ankyrin repeat domain 33B)
- TAMALIN (trafficking regulator and scaffold protein tamalin)
- PINLYP (phospholipase A2 inhibitor and LY6/PLAUR domain containing)
- L1TD1 (LINE1 type transposase domain containing 1)
- FOXS1 (forkhead box S1)
- RCAN1 (regulator of calcineurin 1)
- C2CD2 (C2 calcium dependent domain containing 2)
- TTYH1 (tweety family member 1)
- FGR (FGR proto-oncogene, Src family tyrosine kinase)
- PPFIBP2 (PPFIB scaffold protein 2)
- INPP5D (inositol polyphosphate-5-phosphatase D)
- MTARC1 (mitochondrial amidoxime reducing component 1)
- MT1X (metallothionein 1X)
- PLD6 (phospholipase D family member 6)
- TSTD1 (thiosulfate sulfurtransferase like domain containing 1)
- GPR17 (G protein-coupled receptor 17)
- S100B (S100 calcium binding protein B)
- PPP1R1B (protein phosphatase 1 regulatory inhibitor subunit 1B)
- RABGAP1L (RAB GTPase activating protein 1 like)
- GSTM1 (glutathione S-transferase mu 1)
- MX2 (MX dynamin like GTPase 2)
- HSD3B7 (hydroxy-delta-5-steroid dehydrogenase, 3 beta- and steroid delta-isomerase 7)
- LEP (leptin)
- CAPN3 (calpain 3)
- MPZ (myelin protein zero)
- ST6GALNAC2 (ST6 N-acetylgalactosaminide alpha-2,6-sialyltransferase 2)
- AHNAK2 (AHNAK nucleoprotein 2)
- ARRB1 (arrestin beta 1)
- COX19 (cytochrome c oxidase assembly factor COX19)
- PCP4L1 (Purkinje cell protein 4 like 1)
- ITGB4 (integrin subunit beta 4)
- SLITRK2 (SLIT and NTRK like family member 2)
- NGFR (nerve growth factor receptor)
- SMIM5 (small integral membrane protein 5)
- TRAF1 (TNF receptor associated factor 1)
- CADM4 (cell adhesion molecule 4)
- DBNDD2 (dysbindin domain containing 2)
- MT2A (metallothionein 2A)
- RASGRF2 (Ras protein specific guanine nucleotide releasing factor 2)
- ANKRD29 (ankyrin repeat domain 29)
- RAB40B (RAB40B, member RAS oncogene family)
- AMPD3 (adenosine monophosphate deaminase 3)
- SOX8 (SRY-box transcription factor 8)
- RASSF1 (Ras association domain family member 1)
- RHBDF1 (rhomboid 5 homolog 1)
- GSTM5 (glutathione S-transferase mu 5)
- FAM107A (family with sequence similarity 107 member A)

Gene set: PMC5443557-pone.0178316.s010.xls-S10 Table-S10 Table MPNST Vs NF Unfiltered List Of Genes Potentially Down-Regulated By Promoter Hypermethylation
Study: PMC5443557
